pontocerebellar hypoplasia type 8
Xenopus tropicalis, Alliance of Genome Resources disease annotations

A pontocerebellar hypoplasia that is characterized by delayed psychomotor development, chorea, hypotonia, spasticity and visual defects, has material basis in autosomal recessive inheritance of mutation in the CHMP1A gene.

Identifier: DOID:0060277
Synonyms: CHMP1A-RELATED CONDITION; PCH8
Parent terms: is a pontocerebellar hypoplasia
Evidence codes: IEA electronic annotation

Associated genes (1):
- chmp1a (charged multivesicular body protein 1A): implicated via orthology, IEA based on CHMP1A (Hsa), chmp1a (Dre)
